left atrium
Mus musculus, Alliance of Genome Resources curated wild-type expression

Identifier: EMAPA:17315
Parent terms: part of heart atrium
Child terms with annotated genes: left atrium auricular region (5); left atrium endocardial lining (12); left atrium cardiac muscle (20)
Aspect: anatomical structure

Genes expressed here (70):
- Wnt7a (WNT family member 7A): (TS19, RNA in situ) PMID:35831952
- Mir199a-1 (microRNA 199a-1): (TS28, RNA in situ) PMID:21643937
- Gsc (goosecoid homeobox): (TS20, RNA in situ) PMID:10330498; (TS21, RNA in situ) PMID:10330498
- Wnt16 (WNT family member 16): (TS19, RNA in situ) PMID:35831952
- D030025E07Rik (RIKEN cDNA D030025E07 gene): (TS27, RT-PCR) PMID:34861058; (TS20, RT-PCR) PMID:34861058; 4 more
- Myoz2 (myozenin 2): (TS28, RNA in situ) PMID:11114196
- Tbx20 (T-box 20): (TS27, RNA in situ) PMID:10940636; (TS20, RNA in situ) PMID:11118890
- Ahsg (alpha-2-HS-glycoprotein): (TS23, RNA in situ) PMID:21267068
- Ntn1 (netrin 1): (TS21, knock-in reporter) PMID:40578544; (TS20, knock-in reporter) PMID:40578544; 1 more
- Clock (clock circadian regulator): (TS21, immunohistochemistry) PMID:35149920; (TS24, immunohistochemistry) PMID:35149920
- Dennd2b (DENN domain containing 2B): (TS19, RNA in situ) PMID:19843505
- Wnt11 (WNT family member 11): (TS20, RT-PCR) PMID:34861058; (TS19, RNA in situ) PMID:35831952; 5 more
- Bvht (braveheart long non-coding RNA): (TS28, RT-PCR) PMID:31678627; (TS22, RT-PCR) PMID:31678627; 4 more
- Tnnt1 (troponin T1, skeletal, slow): (TS20, RNA in situ) PMID:19578715
- 9030622O22Rik (RIKEN cDNA 9030622O22 gene): (TS26, RT-PCR) PMID:31678627; (TS24, RT-PCR) PMID:31678627; 4 more
- Wnt10b (WNT family member 10B): (TS19, RNA in situ) PMID:35831952
- Katnb1 (katanin p80 (WD40-containing) subunit B 1): (TS19, knock-in reporter) PMID:28791777
- Mir199a-2 (microRNA 199a-2): (TS28, RNA in situ) PMID:21643937
- Actc1 (actin, alpha, cardiac muscle 1): (TS22, knock-in reporter) PMID:25605943
- Gata6 (GATA binding protein 6): (TS23, immunohistochemistry) PMID:14516673; (TS19, immunohistochemistry) PMID:14516673; 1 more
- Miat (myocardial infarction associated transcript (non-protein coding)): (TS24, RT-PCR) PMID:31678627; (TS22, RT-PCR) PMID:31678627; 4 more
- Trim55 (tripartite motif-containing 55): (TS28, western) PMID:21185285
- Wnt2 (WNT family member 2): (TS19, RNA in situ) PMID:35831952
- Gpx3 (glutathione peroxidase 3): (TS23, RNA in situ) PMID:21267068
- Kmt5b (lysine methyltransferase 5B): (TS19, RNA in situ) PMID:36897941; (TS21, RNA in situ) PMID:36897941
- Adamts10 (ADAM metallopeptidase with thrombospondin type 1 motif 10): (TS28, knock-in reporter) PMID:30201140
- Wnt9a (WNT family member 9A): (TS19, RNA in situ) PMID:35831952
- Carmn (cardiac mesoderm enhancer-associated non-coding RNA): (TS28, RT-PCR) PMID:31678627; (TS27, RT-PCR) PMID:31678627; 4 more
- Sgo1 (shugoshin 1): (TS20, immunohistochemistry) PMID:28465207; (TS20, knock-in reporter) PMID:28465207
- Wnt3 (WNT family member 3): (TS19, RNA in situ) PMID:35831952
- Gm44934: (TS24, RT-PCR) PMID:34861058; (TS20, RT-PCR) PMID:34861058; 4 more
- Wnt10a (WNT family member 10A): (TS19, RNA in situ) PMID:35831952
- Tbx5 (T-box 5): (TS21, RNA in situ) PMID:11555635; (TS24, RNA in situ) PMID:36071107
- Hopx (HOP homeobox): (TS20, RNA in situ) PMID:12297045; (TS19, knock-in reporter) PMID:12297045
- Gm19656 (predicted gene, 19656): (TS24, RT-PCR) PMID:34861058; (TS22, RT-PCR) PMID:34861058; 4 more
- Myl4 (myosin, light polypeptide 4): (TS19, RNA in situ) PMID:9689582; (TS20, RNA in situ) PMID:10679931; 2 more
- Gm45188: (TS24, RT-PCR) PMID:34861058; (TS22, RT-PCR) PMID:34861058; 4 more
- Wnt8a (WNT family member 8A): (TS20, RT-PCR) PMID:34861058; (TS19, RNA in situ) PMID:35831952; 5 more
- Myl1 (myosin, light polypeptide 1): (TS22, RNA in situ) PMID:7721942; (TS19, RNA in situ) PMID:9689582; 3 more
- Mtus2 (microtubule associated tumor suppressor candidate 2): (TS22, RNA in situ) PMID:19806667; (TS20, RNA in situ) PMID:19806667; 1 more
- Scn1b (sodium channel, voltage-gated, type I, beta): (TS27, immunohistochemistry) PMID:15721864
- Dkk1 (dickkopf WNT signaling pathway inhibitor 1): (TS20, RNA in situ) PMID:10495270
- Shroom3 (shroom family member 3): (TS28, knock-in reporter) PMID:32511952; (TS20, knock-in reporter) PMID:32511952; 1 more
- Wnt6 (WNT family member 6): (TS19, RNA in situ) PMID:35831952
- Hand2 (heart and neural crest derivatives expressed 2): (TS20, RNA in situ) PMID:10679931; (TS22, RNA in situ) PMID:10679931
- Fendrr (Foxf1 adjacent non-coding developmental regulatory RNA): (TS27, RT-PCR) PMID:31678627; (TS24, RT-PCR) PMID:31678627; 4 more
- H19 (H19, imprinted maternally expressed transcript): (TS22, RT-PCR) PMID:31678627; (TS28, RT-PCR) PMID:31678627; 4 more
- Adgrg6 (adhesion G protein-coupled receptor G6): (TS19, RNA in situ) PMID:24082093
- Trim72 (tripartite motif-containing 72): (TS28, western) PMID:20466981
- Tgfb1i1 (transforming growth factor beta 1 induced transcript 1): (TS22, RNA in situ) PMID:11437454
- Dkk3 (dickkopf WNT signaling pathway inhibitor 3): (TS20, RNA in situ) PMID:10495270
- 2010110K18Rik (RIKEN cDNA 2010110K18 gene): (TS20, RT-PCR) PMID:34861058; (TS22, RT-PCR) PMID:34861058; 4 more
- Myl3 (myosin, light polypeptide 3): (TS20, RNA in situ) PMID:10679931
- Atoh8 (atonal bHLH transcription factor 8): (TS24, knock-in reporter) PMID:23836893; (TS27, knock-in reporter) PMID:23836893
- Pitx2 (paired-like homeodomain transcription factor 2): (TS27, knock-in reporter) PMID:20457925; (TS23, immunohistochemistry) PMID:25896281; 16 more
- Wnt7b (WNT family member 7B): (TS19, RNA in situ) PMID:35831952
- Nppa (natriuretic peptide type A): (TS21, RNA in situ) PMID:20457925; (TS20, RNA in situ) PMID:11555635; 2 more
- Grk2 (G protein-coupled receptor kinase 2): (TS24, RNA in situ) PMID:11044616
- Popdc1 (popeye domain cAMP effector 1): (TS23, RNA in situ) PMID:21267068
- Vsnl1 (visinin-like 1): (TS19, RNA in situ) PMID:22138150; (TS27, immunohistochemistry) PMID:22138150; 4 more
- Slc8a1 (solute carrier family 8 (sodium/calcium exchanger), member 1): (TS22, knock-in reporter) PMID:11344090
- Myl7 (myosin, light polypeptide 7, regulatory): (TS23, RNA in situ) PMID:21267068; (TS20, RNA in situ) PMID:10679931; 3 more
- Cav1 (caveolin 1, caveolae protein): (TS22, RNA in situ) PMID:33706013
- Speg (SPEG complex locus): (TS19, knock-in reporter) PMID:19118250; (TS26, knock-in reporter) PMID:19118250; 1 more
- Dhrs7 (dehydrogenase/reductase 7): (TS23, RNA in situ) PMID:21267068
- Lyve1 (lymphatic vessel endothelial hyaluronan receptor 1): (TS22, immunohistochemistry) PMID:18816838
- Wnt4 (WNT family member 4): (TS19, RNA in situ) PMID:35831952
- Wnt5b (WNT family member 5B): (TS19, RNA in situ) PMID:35831952
- Wnt5a (WNT family member 5A): (TS19, RNA in situ) PMID:35831952
- Myh6 (myosin, heavy polypeptide 6, cardiac muscle, alpha): (TS22, RNA in situ) PMID:10679931; (TS24, RNA in situ) PMID:10679931; 1 more

Further genes annotated to more specific terms (23):
Atp2a2, Ccn2, Eng, Igfbp5, Irx5, Kdr, Mir1a-1, Mir1a-2, Mir1b, Myzap, Nkx2-5, Notch1, Nrg1, Nrp1, Pcgf1, Pdgfra, Pecam1, Postn, Slit3, Spred2, Tll1, Tnnt2, Vwf
